Organism: Homo sapiens
Source: Signalink, ConsensusPathDB

Genes (28):
- DTX4 (deltex E3 ubiquitin ligase 4)
- MIB2 (MIB E3 ubiquitin protein ligase 2)
- DLL3 (delta like canonical Notch ligand 3)
- DLL4 (delta like canonical Notch ligand 4)
- ADAM17 (ADAM metallopeptidase domain 17)
- ADAM10 (ADAM metallopeptidase domain 10)
- MAML3 (mastermind like transcriptional coactivator 3)
- LTC4S (leukotriene C4 synthase)
- NUMB (NUMB endocytic adaptor protein)
- GALM (galactose mutarotase)
- JAG1 (jagged canonical Notch ligand 1)
- SET (SET nuclear proto-oncogene)
- MIB1 (MIB E3 ubiquitin protein ligase 1)
- CTBP1 (C-terminal binding protein 1)
- FBXW7 (F-box and WD repeat domain containing 7)
- NCOR2 (nuclear receptor corepressor 2)
- RAB11A (RAB11A, member RAS oncogene family)
- MAML2 (mastermind like transcriptional coactivator 2)
- NUMBL (NUMB like endocytic adaptor protein)
- MFNG (MFNG O-fucosylpeptide 3-beta-N-acetylglucosaminyltransferase)
- APH1A (aph-1A gamma-secretase subunit)
- DTX1 (deltex E3 ubiquitin ligase 1)
- NOTCH4 (notch receptor 4)
- POFUT1 (protein O-fucosyltransferase 1)
- ARRB1 (arrestin beta 1)
- LFNG (LFNG O-fucosylpeptide 3-beta-N-acetylglucosaminyltransferase)
- NEURL1 (neuralized E3 ubiquitin protein ligase 1)
- BHLHE41 (basic helix-loop-helix family member e41)

Pathway: NOTCH-Ncore
